Gene set: ARFGEF2
Species: Homo sapiens
Database: Harmonizome dataset Pathway Commons Protein-Protein Interactions
Description: ADP-ribosylation factor guanine nucleotide-exchange factor 2 (brefeldin A-inhibited). ADP-ribosylation factors (ARFs) play an important role in intracellular vesicular trafficking. The protein encoded by this gene is involved in the activation of ARFs by accelerating replacement of bound GDP with GTP and is involved in Golgi transport. It contains a Sec7 domain, which may be responsible for its guanine-nucleotide exchange activity and also brefeldin A inhibition. [provided by RefSeq, Jul 2008] (NCBI Entrez Gene Database, 10564)
Link: http://www.ncbi.nlm.nih.gov/gene/10564
Set type: interacting protein
Association: protein-protein associations from low-throughput or high-throughput protein-protein interaction data
Measurement: association by data aggregation

Genes (1484):
AAK1, ABCD3, ABCF1, ABCF3, ABI1, ABR, ACACA, ACAP2, ACIN1, ACOX1, ACSF2, ACSL1, ACSL3, ACSL4, ACSS2, ACTA2, ACTB, ACTG1, ACTL6A, ACTN1, ACTN4, ACTR1A, ACTR2, ADNP, ADRM1,
AFG2A, AFG2B, AFG3L2, AGK, AGPS, AGR2, AHNAK, AIFM1, AIMP1, AIMP2, AKAP8L, ALB, ALDH3A2, ALYREF, ANAPC1, ANAPC7, ANKFY1, ANLN, ANP32A, ANPEP, ANXA1, ANXA11, ANXA2, ANXA6, ANXA7,
ANXA9, AP1B1, AP1S1, AP2A1, AP2A2, AP2B1, AP2M1, AP3B1, AP3D1, AP3M1, AP3S1, APBB1IP, API5, APMAP, APPL2, AQR, ARAF, ARAP1, ARAP3, ARCN1, ARF1, ARF4, ARF5, ARF6, ARFGEF1,
ARFRP1, ARG1, ARHGAP1, ARHGAP17, ARHGAP18, ARHGAP8, ARHGDIB, ARHGEF1, ARHGEF10L, ARHGEF2, ARHGEF26, ARID1A, ARL15, ARL2, ARL5A, ARL6IP1, ARL8B, ARRB1, ASAH1, ATAD3A, ATAD3B, ATG3, ATM, ATP1A1, ATP1B3,
ATP2A2, ATP2B1, ATP2B4, ATP5F1A, ATP5F1B, ATP5F1C, ATP5PB, ATP5PF, ATP5PO, ATP6V0C, ATP6V1A, ATP6V1B2, ATP6V1C2, ATP6V1D, ATP6V1E1, ATP6V1H, ATR, ATRX, ATXN10, AUP1, AURKA, AURKB, AZI2, B3GNT1, BABAM1,
BABAM2, BAG6, BAIAP2, BAZ1A, BCAP31, BCAS2, BCL7C, BCLAF1, BIN1, BLM, BLOC1S1, BLOC1S2, BLOC1S4, BMP2K, BNIP1, BPNT1, BRD8, BRIX1, BTAF1, BTRC, BUB1, BUB1B, BUB3, BZW1, BZW2,
C11orf58, CAB39, CAD, CALCOCO2, CALM1, CALR, CAMK1D, CAMK2D, CAMK2G, CAMKK2, CAND1, CANX, CAPG, CAPRIN1, CAPZA1, CAPZA2, CAPZB, CASK, CASP3, CAT, CAVIN1, CBS, CCDC22, CCNB1, CCNC,
CCNT1, CCT2, CCT3, CCT4, CCT5, CCT6A, CCT7, CCT8, CD9, CDC16, CDC23, CDC27, CDC42, CDC42BPB, CDC42BPG, CDC42SE2, CDC5L, CDC73, CDIPT, CDK1, CDK11A, CDK12, CDK19, CDK3, CDK5,
CDK9, CDKN2AIP, CERS1, CES2, CFL1, CHD1L, CHD3, CHD4, CHD7, CHD8, CHEK1, CHERP, CHLSN, CHMP2A, CHMP6, CHP1, CIB1, CIP2A, CISD2, CKAP4, CKAP5, CLASP2, CLCC1, CLCN7, CLN5,
CLP1, CLPB, CLPTM1, CLPX, CLTA, CLTC, CLTCL1, CNOT1, CNTNAP1, COASY, COG1, COG3, COG4, COG5, COG6, COMT, COPA, COPB1, COPB2, COPE, COPG1, COPG2, COPS2, COPS3, COPS4,
COPS5, COPS6, COPS7A, COPS7B, COPS8, COPZ1, CPLX1, CPNE3, CPSF1, CPSF2, CPSF3, CPSF4, CPSF7, CSE1L, CSK, CSNK1D, CSNK2A1, CSNK2A2, CSTF1, CSTF3, CTNNA1, CTSA, CTTN, CUL1, CUL2,
CUL3, CUL4A, CUX1, CYB5R1, CYB5R3, CYFIP1, CYP51A1, DAGLB, DARS1, DCD, DCTN1, DCTN2, DDB1, DDOST, DDR1, DDX1, DDX17, DDX19A, DDX19B, DDX20, DDX21, DDX23, DDX39A, DDX39B, DDX3X,
DDX41, DDX42, DDX46, DDX5, DEPDC7, DGKQ, DHCR7, DHRS7, DHRS7B, DHX15, DHX8, DHX9, DIAPH1, DIAPH3, DIDO1, DLAT, DLST, DMAP1, DNAAF5, DNAJA1, DNAJA2, DNAJB12, DNAJC13, DNM1L, DNM2,
DOCK1, DOCK2, DOCK5, DOP1B, DPF2, DPM1, DRG1, DSC1, DSG1, DSP, DSTN, DTNBP1, DTYMK, DUSP3, DYNC1H1, DYNC1I2, DYNC1LI1, DYNC1LI2, DYNLL1, DYNLRB1, EBNA1BP2, ECPAS, ECSIT, EEF1A1, EEF1D,
EEF1G, EEF2, EEFSEC, EFHD2, EFTUD2, EGFR, EHD1, EHD4, EIF2S1, EIF2S2, EIF2S3, EIF3A, EIF3B, EIF3C, EIF3D, EIF3E, EIF3G, EIF3H, EIF3I, EIF3L, EIF4A1, EIF4A3, EIF4G1, EIF4G2, EIF5B,
ELAVL1, ELMO1, ELMO3, EMD, ENAH, ENO1, EPB41L2, EPB41L5, EPHB2, EPHX1, EPPK1, EPRS1, EPS8L2, ERBB3, ERBIN, ERGIC1, ERGIC2, ERLIN2, ESYT1, ESYT2, ETF1, ETV6, EWSR1, EXOC1, EXOC2,
EXOC3, EXOC4, EXOC5, EXOC6, EXOC7, EXOC8, EXOSC10, EXOSC6, EXPH5, EZR, FAF2, FAM120A, FANCD2, FANCI, FAR1, FASN, FASTKD4, FBXO22, FBXW11, FDFT1, FEN1, FER, FERMT1, FGD3, FGD4,
FHOD1, FIG4, FIP1L1, FKBP2, FLG2, FLII, FLNA, FLNB, FLNC, FNBP1L, FNTB, FUBP1, FUS, FYTTD1, G3BP2, G6PD, GABRB1, GABRB2, GABRB3, GADD45GIP1, GAK, GALC, GANAB, GAPDH, GAPVD1,
GATAD2A, GATAD2B, GBA1, GBF1, GCN1, GDI1, GDI2, GDPD1, GEMIN4, GEMIN5, GLMN, GLUD1, GM2A, GNA11, GNA14, GNAQ, GNE, GNL3, GNPAT, GOLGA2, GOLGA7, GOLGB1, GOLIM4, GOLPH3, GOLPH3L,
GOLT1B, GOPC, GOSR1, GOSR2, GPA33, GPAT4, GPN1, GPRC5A, GRTP1, GRWD1, GSDME, GSK3A, GSK3B, GSN, GSPT1, GTF2I, GTF3C1, GTF3C2, GTF3C3, GTF3C4, GTPBP1, GTPBP4, GULP1, GYS1, H4C6,
HACD3, HADHA, HADHB, HAUS1, HAUS3, HAX1, HBS1L, HDAC1, HDAC2, HDAC6, HDLBP, HEATR1, HECTD1, HELLS, HGS, HIP1, HIP1R, HIRA, HLA-B, HLA-C, HLTF, HM13, HMGB1, HNRNPA0, HNRNPA1,
HNRNPA2B1, HNRNPA3, HNRNPAB, HNRNPC, HNRNPD, HNRNPF, HNRNPH1, HNRNPK, HNRNPL, HNRNPM, HNRNPR, HNRNPU, HOOK1, HOOK2, HRNR, HSD17B12, HSD17B4, HSP90AA1, HSP90AB1, HSP90B1, HSPA12A, HSPA1B, HSPA4, HSPA5, HSPA8,
HSPA9, HSPB1, HSPD1, HSPH1, HTATSF1, HTT, HUWE1, IARS1, IDS, IGF2BP1, IGF2BP3, IK, IKBKE, ILF2, ILF3, ILK, INTS1, INTS12, INTS13, INTS3, IPO4, IPO5, IPO7, IPO8, IPO9,
IQGAP1, IQGAP2, IQGAP3, IRF9, IST1, ITPK1, JAK1, JUP, KANK1, KARS1, KDM1A, KHDRBS1, KIF11, KIF21A, KIF27, KIF2C, KIF4A, KIF5B, KIFBP, KLC1, KLC2, KLC4, KLHDC2, KMT2D, KNTC1,
KPNA1, KPNA2, KPNB1, KRT1, KRT10, KRT13, KRT14, KRT15, KRT16, KRT17, KRT18, KRT19, KRT2, KRT4, KRT5, KRT6A, KRT6B, KRT7, KRT77, KRT78, KRT8, KRT80, KRT9, KTI12, KTN1,
LAMB2, LAMP1, LAMP2, LAMTOR3, LANCL1, LAP3, LARP1, LARP4B, LARS1, LASP1, LDHA, LDLRAP1, LEMD3, LETM1, LGALS3BP, LGALS4, LIMA1, LIMS1, LIN7C, LMAN2, LMBR1, LMNA, LPCAT1, LRBA, LRPPRC,
LRRC40, LRRC47, LRRC59, LRWD1, LSG1, LTN1, LUC7L2, LYN, LYZ, MAD1L1, MAD2L1, MAGED2, MAP1B, MAP1S, MAP2K2, MAP2K3, MAP2K4, MAP2K7, MAP3K11, MAP7, MAPK1, MAPK13, MAPK14, MAPK3, MAPK8,
MAPKAPK2, MARK2, MARK3, MARK4, MARS1, MATR3, MBD3, MCM2, MDN1, MED12, MED13, MED13L, MED14, MED15, MED16, MED17, MED20, MED23, MED24, MED25, MED26, MED27, MED29, MED4, MED8,
MED9, MELK, METTL13, MINPP1, MLEC, MLH1, MLKL, MOB1B, MOGS, MON2, MORF4L1, MORF4L2, MOSPD2, MRE11, MROH1, MSH2, MSH6, MSN, MTA2, MTDH, MTOR, MTX1, MVB12A, MVP, MX1,
MYCBP, MYH11, MYH14, MYH9, MYL12B, MYL6, MYL6B, MYO15B, MYO1B, MYO1C, MYO1E, MYO1F, MYO6, MYOF, NAAA, NACC1, NADSYN1, NAGLU, NAP1L1, NAPA, NAPG, NAT10, NBN, NCAPD2, NCAPG,
NCAPH, NCKAP1, NCLN, NCOR1, NCOR2, NCSTN, NDC80, NDUFS2, NDUFS3, NEDD1, NEDD4, NEDD8, NEK6, NEK9, NELFB, NELFCD, NEU1, NF1, NF2, NFIC, NIBAN2, NIPBL, NIPSNAP1, NKIRAS2, NLRX1,
NOLC1, NOMO1, NONO, NOP2, NOP58, NPM1, NQO2, NR2C2, NR2F2, NR2F6, NRAS, NSDHL, NSF, NSUN2, NSUN5, NTPCR, NUAK1, NUCLEOLIN, NUDC, NUF2, NUMA1, NUP153, NUP155, NUP205, NUP210,
NUP37, NUP88, NUP93, NUP98, OLA1, ORC2, ORC3, OSBP, OSBPL11, OSBPL3, OSBPL8, OXSR1, PABPC1, PABPC4, PABPN1, PACSIN2, PAF1, PAICS, PAK1, PAK4, PARP4, PARVA, PARVB, PAXIP1, PBRM1,
PCBP1, PCBP2, PCF11, PCNA, PCTP, PCYOX1, PDCD4, PDCD6, PDCD6IP, PDE3A, PDIA3, PDIA4, PDLIM7, PDPK1, PDS5A, PDS5B, PDXK, PDZD8, PELP1, PFKFB2, PFKL, PFKM, PFKP, PGAM5, PGRMC1,
PGRMC2, PHB1, PHGDH, PHLDA2, PHLDA3, PICALM, PICK1, PIGK, PIK3R1, PIK3R4, PIKFYVE, PIM1, PIP4K2C, PIP4P1, PITPNA, PITPNM1, PKM, PKN1, PKN2, PKP3, PLA2G4A, PLCD3, PLEC, PLEK2, PLEKHA1,
PLEKHF2, PLIN3, PLK1, PLRG1, PLS1, PMF1, PNN, PNPLA2, POGZ, POLD1, POLE, POLR1A, POLR1C, POLR2A, POLR2B, POLR2E, PPIA, PPIB, PPL, PPM1B, PPP1CA, PPP1CC, PPP2R1A, PPP2R1B, PPP2R2A,
PPP2R5E, PPP6C, PPT1, PRDX1, PREB, PRKAA1, PRKAA2, PRKAB1, PRKAB2, PRKACA, PRKAG1, PRKAG2, PRKAR1A, PRKAR2A, PRKAR2B, PRKCA, PRKCD, PRKCSH, PRKDC, PRMT1, PRPF19, PRPF40A, PRPF6, PRPF8, PRPS2,
PSAP, PSEN1, PSMA2, PSMA4, PSMA6, PSMA7, PSMB1, PSMB4, PSMC1, PSMC2, PSMC3, PSMC4, PSMC5, PSMC6, PSMD1, PSMD11, PSMD12, PSMD13, PSMD2, PSMD3, PSMD4, PTBP1, PTER, PTGES2, PTK2,
PTK2B, PTOV1, PTP4A1, PTPN1, PTPN6, PTPN9, PUF60, PUM2, PURA, PWP1, PYCR2, PYGB, QARS, RAB10, RAB11A, RAB11B, RAB13, RAB14, RAB18, RAB1A, RAB1B, RAB20, RAB21, RAB25, RAB2A,
RAB35, RAB3GAP2, RAB43, RAB4A, RAB5A, RAB5B, RAB5C, RAB6A, RAB7A, RAB8A, RAB9A, RABL2A, RAC1, RAC2, RACGAP1, RACK1, RAD18, RAD21, RAD23B, RAD50, RAE1, RAI14, RALA, RALB, RALY,
RAN, RANBP1, RANBP2, RANGAP1, RAP1A, RAP1GDS1, RAP2B, RARS1, RB1, RBBP5, RBBP7, RBM10, RBM14, RBM15, RBM17, RBM39, RBM4, RBM45, RBMX, RBX1, RCC2, RCOR1, RDH11, RDH13, REPS1,
RFC2, RFC3, RFC4, RFC5, RHEB, RHOA, RHOF, RHOG, RHOT1, RHOT2, RIC8A, RIF1, RIN1, RING1, RINT1, RIOK1, RMND1, RNF2, ROCK1, ROCK2, RPL10, RPL10A, RPL11, RPL12, RPL13,
RPL13A, RPL14, RPL15, RPL17, RPL18, RPL18A, RPL19, RPL22, RPL23, RPL23A, RPL24, RPL27, RPL27A, RPL3, RPL30, RPL31, RPL35A, RPL36, RPL37A, RPL4, RPL5, RPL6, RPL7, RPL7A, RPL8,
RPLP0, RPLP1, RPN1, RPN2, RPS10, RPS11, RPS12, RPS13, RPS14, RPS15A, RPS16, RPS18, RPS19, RPS2, RPS20, RPS21, RPS23, RPS24, RPS25, RPS26, RPS27, RPS28, RPS29, RPS3, RPS3A,
RPS4X, RPS5, RPS6, RPS6KA1, RPS6KA3, RPS6KA4, RPS6KA5, RPS6KA6, RPS6KB2, RPS7, RPS8, RPS9, RPSA, RRAS, RRAS2, RRBP1, RSU1, RTCB, RTN3, RTN4, RUFY1, RUVBL1, RUVBL2, S100A8, S100A9,
SACM1L, SART1, SCAMP1, SCAMP2, SCAMP3, SCAMP4, SCARB2, SCCPDH, SCFD1, SCFD2, SCO2, SCP2, SCYL1, SCYL2, SDF4, SEC22B, SEC23A, SEC23B, SEC31A, SEC31B, SEC61A1, SEC61B, SEC61G, SEH1L, SEL1L,
SELENBP1, SEPTIN10, SEPTIN11, SEPTIN2, SEPTIN7, SEPTIN8, SEPTIN9, SERBP1, SERPINB1, SERPINB6, SET, SETX, SF3A1, SF3A3, SF3B1, SF3B2, SF3B3, SF3B4, SFPQ, SFT2D2, SGK3, SGPL1, SGTA, SH2D3A, SH3BP1,
SH3GL2, SH3GLB1, SH3GLB2, SHD, SHOC2, SHROOM3, SIGMAR1, SIK2, SIK3, SKP1, SLC25A3, SLC25A5, SLC27A4, SLC30A9, SLC3A2, SLC7A5, SLIRP, SMAD2, SMAD4, SMARCA2, SMARCA5, SMARCAD1, SMARCB1, SMARCC1, SMARCC2,
SMARCD1, SMARCE1, SMC1A, SMC2, SMC3, SMC4, SMCHD1, SMG1, SMN2, SNAP23, SNAP29, SNAPIN, SND1, SNF8, SNRNP200, SNRNP40, SNRNP70, SNRPB2, SNRPD2, SNRPD3, SNTB2, SNUPN, SNW1, SNX1, SNX12,
SNX13, SNX14, SNX15, SNX17, SNX2, SNX27, SNX3, SNX4, SNX5, SNX6, SNX7, SNX8, SNX9, SPAG5, SPC25, SPR, SPTAN1, SPTBN1, SPTLC1, SPTLC2, SQSTM1, SRP14, SRP19, SRP54, SRP68,
SRP72, SRP9, SRPK1, SRPRB, SRRM1, SRRM2, SRSF1, SRSF11, SRSF2, SRSF3, SRSF5, SRSF6, SRSF7, ST13P4, STAG1, STAM, STARD10, STARD7, STAT1, STAT3, STAT5A, STAT5B, STAT6, STAU1, STEAP3,
STK10, STK3, STK38, STK39, STK4, STOML2, STRAP, STRN3, STT3A, STT3B, STX12, STX17, STX18, STX3, STX4, STX5, STX7, STXBP2, STXBP3, SUB1, SUCLA2, SUGT1, SUPT16H, SUPV3L1, SURF4,
SYK, SYMPK, SYNCRIP, SYNJ2BP, TAF12, TAF9, TAGLN2, TALDO1, TANK, TAOK1, TAOK3, TAP1, TAP2, TARDBP, TBC1D1, TBC1D10B, TBC1D15, TBC1D17, TBC1D4, TBC1D9B, TBCD, TBK1, TBKBP1, TBL1XR1, TCP1,
TELO2, TFG, TFRC, TGFBRAP1, TGM3, THOC1, THOC2, THRAP3, TIAL1, TIMM50, TJP2, TKFC, TLN1, TM9SF1, TM9SF4, TMED1, TMED10, TMED2, TMED9, TMEM161A, TMEM192, TMPO, TMX1, TNFAIP8, TNFRSF1A,
TNIK, TNK1, TNK2, TNPO1, TOMM70, TOR1AIP1, TOX4, TP53BP1, TP53I3, TPM3, TPR, TPT1, TRAFD1, TRAP1, TRAPPC3, TRAPPC4, TRAPPC5, TRIM28, TRIP12, TRIP13, TRUB1, TSC1, TSG101, TTC19, TTC39B,
TTI1, TTK, TUBA1B, TUBA1C, TUBA3E, TUBA4A, TUBB, TUBB1, TUBB3, TUBB4B, TUBG1, TUBGCP2, TUBGCP3, TUFM, TWF1, TXLNA, U2AF1, U2AF2, U2SURP, UBA1, UBA5, UBA52, UBC, UBE2M, UBE2N,
UBE2O, UBE2Q1, UBE3C, UBL4A, UBQLN1, UBXN1, UCHL5, ULK3, UNC45A, UNC93B1, UPF1, UPF2, URGCP, USE1, USO1, USP39, USP48, USP9X, VAC14, VAMP3, VAPA, VAPB, VASP, VAT1, VCP,
VIM, VPS11, VPS16, VPS18, VPS25, VPS26A, VPS28, VPS29, VPS33A, VPS33B, VPS35, VPS36, VPS37B, VPS39, VPS45, VPS51, VPS52, VRK1, VSNL1, VTA1, WAPL, WASH2P, WASHC4, WASHC5, WDFY1,
WDFY3, WDR11, WDR18, WDR33, WDR5, WIZ, WLS, WRNIP1, XPO1, XPO4, XPO5, XPO6, XPO7, XPOT, XRCC6, XRN2, YBEY, YBX1, YBX3, YIF1A, YKT6, YME1L1, YTHDC2, YWHAB, YWHAE,
YWHAG, YWHAQ, YWHAZ, YY1, ZFPL1, ZNF326, ZNF638, ZW10, ZWILCH
